Organism: Mus musculus
Source: miEAA, miRBase Chromosomes mature

microRNAs (75):
mmu-miR-12201-3p, mmu-miR-12201-5p, mmu-miR-129-1-3p, mmu-miR-129-5p, mmu-miR-141-3p, mmu-miR-141-5p, mmu-miR-148a-3p, mmu-miR-148a-5p, mmu-miR-182-3p, mmu-miR-182-5p, mmu-miR-183-3p, mmu-miR-183-5p, mmu-miR-196b-3p, mmu-miR-196b-5p, mmu-miR-200c-3p, mmu-miR-200c-5p, mmu-miR-29a-3p, mmu-miR-29a-5p, mmu-miR-29b-1-5p, mmu-miR-29b-3p, mmu-miR-3098-3p, mmu-miR-3098-5p, mmu-miR-335-3p, mmu-miR-335-5p, mmu-miR-3470a,
mmu-miR-468-3p, mmu-miR-468-5p, mmu-miR-489-3p, mmu-miR-489-5p, mmu-miR-490-3p, mmu-miR-490-5p, mmu-miR-592-3p, mmu-miR-592-5p, mmu-miR-6370, mmu-miR-6371, mmu-miR-6373, mmu-miR-6374, mmu-miR-6375, mmu-miR-6376, mmu-miR-653-3p, mmu-miR-653-5p, mmu-miR-680, mmu-miR-704, mmu-miR-7040-3p, mmu-miR-7040-5p, mmu-miR-7041-3p, mmu-miR-7041-5p, mmu-miR-7042-3p, mmu-miR-7042-5p, mmu-miR-7043-3p,
mmu-miR-7043-5p, mmu-miR-7044-3p, mmu-miR-7044-5p, mmu-miR-7045-3p, mmu-miR-7045-5p, mmu-miR-705, mmu-miR-706, mmu-miR-7231-3p, mmu-miR-7231-5p, mmu-miR-7232-3p, mmu-miR-7232-5p, mmu-miR-7233-3p, mmu-miR-7233-5p, mmu-miR-7649-3p, mmu-miR-7649-5p, mmu-miR-7660-3p, mmu-miR-7660-5p, mmu-miR-7661-3p, mmu-miR-7661-5p, mmu-miR-7670-3p, mmu-miR-7670-5p, mmu-miR-8112, mmu-miR-8113, mmu-miR-96-3p, mmu-miR-96-5p

microRNA set: Chromosome 6
